microRNA set: DNA strand elongation involved in DNA replication (GO:0006271)
Species: Homo sapiens
Database: miEAA, GO Annotations indirect mature

microRNAs (162):
hsa-let-7b-5p, hsa-miR-1-3p, hsa-miR-103a-3p, hsa-miR-107, hsa-miR-1206, hsa-miR-1231, hsa-miR-1237-3p, hsa-miR-124-3p, hsa-miR-1251-5p, hsa-miR-1260b, hsa-miR-1275, hsa-miR-1279, hsa-miR-1281, hsa-miR-1285-5p, hsa-miR-129-5p, hsa-miR-1296-3p, hsa-miR-1301-5p, hsa-miR-1304-3p, hsa-miR-1304-5p, hsa-miR-130b-5p, hsa-miR-1324, hsa-miR-136-5p, hsa-miR-137-3p, hsa-miR-147a, hsa-miR-147b-3p,
hsa-miR-149-5p, hsa-miR-150-5p, hsa-miR-1827, hsa-miR-183-5p, hsa-miR-186-5p, hsa-miR-1914-5p, hsa-miR-192-5p, hsa-miR-193b-3p, hsa-miR-197-3p, hsa-miR-20a-5p, hsa-miR-210-3p, hsa-miR-215-5p, hsa-miR-216b-5p, hsa-miR-219a-1-3p, hsa-miR-222-3p, hsa-miR-2276-3p, hsa-miR-24-3p, hsa-miR-26b-5p, hsa-miR-29a-3p, hsa-miR-302a-3p, hsa-miR-302b-3p, hsa-miR-302c-3p, hsa-miR-302d-3p, hsa-miR-302e, hsa-miR-30c-1-3p,
hsa-miR-30c-2-3p, hsa-miR-31-3p, hsa-miR-3166, hsa-miR-3184-5p, hsa-miR-320a-3p, hsa-miR-324-3p, hsa-miR-331-5p, hsa-miR-346, hsa-miR-34a-5p, hsa-miR-3613-3p, hsa-miR-3672, hsa-miR-3675-3p, hsa-miR-371a-5p, hsa-miR-371b-5p, hsa-miR-372-3p, hsa-miR-372-5p, hsa-miR-373-3p, hsa-miR-373-5p, hsa-miR-3944-5p, hsa-miR-3945, hsa-miR-3976, hsa-miR-423-5p, hsa-miR-4253, hsa-miR-4268, hsa-miR-4283,
hsa-miR-4284, hsa-miR-4288, hsa-miR-4447, hsa-miR-4472, hsa-miR-4481, hsa-miR-4485-5p, hsa-miR-4524a-3p, hsa-miR-4525, hsa-miR-4638-5p, hsa-miR-4639-3p, hsa-miR-4645-5p, hsa-miR-4665-5p, hsa-miR-4673, hsa-miR-4676-5p, hsa-miR-4678, hsa-miR-4693-3p, hsa-miR-4723-5p, hsa-miR-4745-5p, hsa-miR-4766-3p, hsa-miR-4786-3p, hsa-miR-484, hsa-miR-501-3p, hsa-miR-501-5p, hsa-miR-5010-5p, hsa-miR-503-5p,
hsa-miR-517-5p, hsa-miR-519a-3p, hsa-miR-519b-3p, hsa-miR-519c-3p, hsa-miR-520a-3p, hsa-miR-520b-3p, hsa-miR-520c-3p, hsa-miR-520d-3p, hsa-miR-520e-3p, hsa-miR-539-5p, hsa-miR-548aj-5p, hsa-miR-548c-3p, hsa-miR-548f-5p, hsa-miR-548g-5p, hsa-miR-548p, hsa-miR-548x-5p, hsa-miR-5571-3p, hsa-miR-5590-5p, hsa-miR-5681b, hsa-miR-5694, hsa-miR-5698, hsa-miR-575, hsa-miR-583, hsa-miR-6085, hsa-miR-616-5p,
hsa-miR-625-5p, hsa-miR-632, hsa-miR-633, hsa-miR-6502-5p, hsa-miR-6731-5p, hsa-miR-6741-3p, hsa-miR-6765-5p, hsa-miR-6780b-3p, hsa-miR-6788-5p, hsa-miR-6791-3p, hsa-miR-6794-3p, hsa-miR-6813-5p, hsa-miR-6822-3p, hsa-miR-6825-5p, hsa-miR-6829-3p, hsa-miR-6854-5p, hsa-miR-6862-5p, hsa-miR-6864-3p, hsa-miR-6868-3p, hsa-miR-6870-5p, hsa-miR-6871-5p, hsa-miR-6878-5p, hsa-miR-6882-3p, hsa-miR-6885-3p, hsa-miR-6890-3p,
hsa-miR-7106-5p, hsa-miR-7111-5p, hsa-miR-744-5p, hsa-miR-759, hsa-miR-765, hsa-miR-8055, hsa-miR-8085, hsa-miR-92a-3p, hsa-miR-93-3p, hsa-miR-93-5p, hsa-miR-942-5p, hsa-miR-99b-5p
